microRNA set: TCF23
Species: Homo sapiens
Database: miEAA, miRTarBase mature

microRNAs (77):
hsa-miR-1199-5p hsa-miR-122-5p hsa-miR-1227-3p hsa-miR-1273h-5p hsa-miR-1295b-3p hsa-miR-149-3p hsa-miR-181a-2-3p hsa-miR-1827 hsa-miR-193b-5p hsa-miR-2114-3p hsa-miR-24-3p hsa-miR-3064-5p hsa-miR-30b-3p hsa-miR-30c-1-3p hsa-miR-30c-2-3p hsa-miR-3122 hsa-miR-3135b hsa-miR-3170 hsa-miR-3652 hsa-miR-3689a-3p hsa-miR-3689b-3p hsa-miR-3689c hsa-miR-3913-5p hsa-miR-3929 hsa-miR-4252
hsa-miR-4284 hsa-miR-4430 hsa-miR-4433a-3p hsa-miR-4478 hsa-miR-4485-5p hsa-miR-450a-1-3p hsa-miR-455-5p hsa-miR-4649-3p hsa-miR-4683 hsa-miR-4687-3p hsa-miR-4722-5p hsa-miR-4728-5p hsa-miR-4731-5p hsa-miR-4767 hsa-miR-4768-3p hsa-miR-4772-3p hsa-miR-485-5p hsa-miR-504-3p hsa-miR-562 hsa-miR-5693 hsa-miR-5697 hsa-miR-5698 hsa-miR-6089 hsa-miR-6502-3p hsa-miR-6504-5p
hsa-miR-6513-5p hsa-miR-665 hsa-miR-6746-5p hsa-miR-6751-3p hsa-miR-6771-5p hsa-miR-6779-5p hsa-miR-6780a-5p hsa-miR-6785-5p hsa-miR-6788-5p hsa-miR-6799-5p hsa-miR-6807-5p hsa-miR-6808-5p hsa-miR-6814-5p hsa-miR-6823-3p hsa-miR-6855-5p hsa-miR-6883-5p hsa-miR-6884-5p hsa-miR-6888-5p hsa-miR-6890-3p hsa-miR-6893-5p hsa-miR-7106-5p hsa-miR-7155-5p hsa-miR-7160-5p hsa-miR-7974 hsa-miR-8057
hsa-miR-887-5p hsa-miR-940
